Organism: Arabidopsis thaliana
Source: Gene Ontology annotations
Aspect: biological process
Evidence codes: IGI genetic interaction; IMP mutant phenotype

Genes annotated directly (7):
- EPF1 (epidermal patterning factor 1): acts upstream of or within, IMP PMID:19435754
- ATSBT5.2 (Subtilisin-like serine endopeptidase family protein): involved in, IMP PMID:25043023
- IDD16 (indeterminate(ID)-domain 16): acts upstream of or within, IMP PMID:30623555
- CA1 (carbonic anhydrase 1): acts upstream of or within, IGI with BCA4 PMID:25043023
- BCA4 (beta carbonic anhydrase 4): acts upstream of or within, IGI with CA1 PMID:25043023
- EPF2 (Putative membrane lipoprotein): acts upstream of or within, IMP PMID:19435754
- CHAL (allergen-like protein): acts upstream of or within, IGI with TMM PMID:20056678; IMP PMID:20056678

GO term: negative regulation of stomatal complex development
Any process that stops, prevents, or reduces the frequency, rate or extent of stomatal complex development.
Identifier: GO:2000122
Parent terms: is a negative regulation of post-embryonic development; is a regulation of stomatal complex development
Regulates: negatively regulates stomatal complex development
